Organism: Homo sapiens
Source: miEAA, NPInter mature

microRNAs (54):
- hsa-miR-1264
- hsa-miR-1266-5p
- hsa-miR-1293
- hsa-miR-1323
- hsa-miR-1324
- hsa-miR-148b-3p
- hsa-miR-153-3p
- hsa-miR-185-3p
- hsa-miR-196a-3p
- hsa-miR-196b-3p
- hsa-miR-19a-3p
- hsa-miR-19b-1-5p
- hsa-miR-20a-3p
- hsa-miR-214-3p
- hsa-miR-217-5p
- hsa-miR-218-1-3p
- hsa-miR-27a-3p
- hsa-miR-27b-3p
- hsa-miR-29a-3p
- hsa-miR-29b-2-5p
- hsa-miR-29c-3p
- hsa-miR-3065-3p
- hsa-miR-3155a
- hsa-miR-3185
- hsa-miR-34c-3p
- hsa-miR-373-3p
- hsa-miR-412-3p
- hsa-miR-4251
- hsa-miR-4274
- hsa-miR-4329
- hsa-miR-449a
- hsa-miR-449b-3p
- hsa-miR-449c-3p
- hsa-miR-450b-3p
- hsa-miR-484
- hsa-miR-518a-3p
- hsa-miR-527
- hsa-miR-548a-3p
- hsa-miR-548e-3p
- hsa-miR-548f-3p
- hsa-miR-548o-3p
- hsa-miR-561-3p
- hsa-miR-570-3p
- hsa-miR-576-3p
- hsa-miR-587
- hsa-miR-601
- hsa-miR-616-3p
- hsa-miR-618
- hsa-miR-636
- hsa-miR-642a-5p
- hsa-miR-670-5p
- hsa-miR-7-2-3p
- hsa-miR-762
- hsa-miR-769-3p

microRNA set: SENP1
